magnesium ion transmembrane transport
Candida dubliniensis CD36, Gene Ontology annotations

The directed movement of magnesium ion across a membrane.

Identifier: GO:1903830
Parent terms: is a magnesium ion transport; is a monoatomic cation transmembrane transport
Aspect: biological process
Evidence codes: IEA electronic annotation

Genes annotated directly (2):
- ALR1 (Mg(2+) transporter): acts upstream of or within, IEA
- MNR2 (putative Mg(2+) transporter): acts upstream of or within, IEA
